Gene list: e26
Species: Homo sapiens
Database: Harmonizome dataset GeneRIF Biological Term Annotations
Set type: biological term
Association: gene-biological term associations from literature-supported statements describing functions of genes
Measurement: association by literature curation

Genes (14):
AR, CCL5, ELK1, ETS1, ETV4, IL1B, MIR199A1, MIR199A2, MIR200B, MMP1, PLAAT3, TMPRSS2, TP53, TWIST1
